Organism: Homo sapiens
Source: miEAA, NPInter mature

microRNAs (29):
- hsa-miR-1200
- hsa-miR-140-3p
- hsa-miR-146b-3p
- hsa-miR-1914-3p
- hsa-miR-1976
- hsa-miR-208a-3p
- hsa-miR-208b-3p
- hsa-miR-20b-3p
- hsa-miR-26b-3p
- hsa-miR-27a-3p
- hsa-miR-3151-5p
- hsa-miR-3184-3p
- hsa-miR-3184-5p
- hsa-miR-32-3p
- hsa-miR-324-3p
- hsa-miR-342-3p
- hsa-miR-345-5p
- hsa-miR-378a-3p
- hsa-miR-423-3p
- hsa-miR-423-5p
- hsa-miR-452-3p
- hsa-miR-4676-3p
- hsa-miR-483-3p
- hsa-miR-508-3p
- hsa-miR-583
- hsa-miR-615-3p
- hsa-miR-744-3p
- hsa-miR-877-3p
- hsa-miR-892c-3p

microRNA set: PA2G4
